Gene list: abnormal secondary ovarian follicle morphology
Species: Mus musculus (genes given as human orthologs)
Database: Harmonizome dataset MPO Gene-Phenotype Associations
Description: any structural anomaly in the ovarian follicle in which the primary oocyte attains its full size and is surrounded by an extracellular glycoprotein layer (zona pellucida) that separates it from a peripheral layer of follicular cells permeated by one or more fluid-filled antra; the primary oocyte occupies the cumulus oophorus while the theca of the follicle develops into internal and external layers (Mammalian Phenotype Ontology, MP_0009363)
Link: http://www.informatics.jax.org/searches/Phat.cgi?id=MP:0009363
Set type: phenotype
Association: gene-phenotype associations from phenotyping studies of knockout mice
Measurement: association by various assays depending on phenotype

Genes (21):
- WWOX (WW domain containing oxidoreductase)
- MCM8 (minichromosome maintenance 8 homologous recombination repair factor)
- ESR1 (estrogen receptor 1)
- ZP3 (zona pellucida glycoprotein 3)
- SGPL1 (sphingosine-1-phosphate lyase 1)
- SRY (sex determining region Y)
- AKT2 (AKT serine/threonine kinase 2)
- FADS2 (fatty acid desaturase 2)
- UBB (ubiquitin B)
- TIPARP (TCDD inducible poly(ADP-ribose) polymerase)
- TBPL2 (TATA-box binding protein like 2)
- NPC1 (NPC intracellular cholesterol transporter 1)
- CDKN1B (cyclin dependent kinase inhibitor 1B)
- FST (follistatin)
- NOBOX (NOBOX oogenesis homeobox)
- GNRHR (gonadotropin releasing hormone receptor)
- PTPN6 (protein tyrosine phosphatase non-receptor type 6)
- ZP2 (zona pellucida glycoprotein 2)
- PABPC1L (poly(A) binding protein cytoplasmic 1 like)
- NTRK2 (neurotrophic receptor tyrosine kinase 2)
- CSF1 (colony stimulating factor 1)
